fatty acid elongation, saturated fatty acid
Xenopus laevis, Gene Ontology annotations

Elongation of a saturated fatty acid chain.

Identifier: GO:0019367
Parent terms: is a fatty acid elongation
Aspect: biological process
Evidence codes: IEA electronic annotation

Genes annotated directly: acts upstream of or within, IEA (9):
elovl1.L, elovl1.S, elovl2.L, elovl2.S, elovl4.S, elovl5.L, elovl5.S, elovl7.L, elovl7.S
